traversing start control point of mitotic cell cycle
Sus scrofa, Gene Ontology annotations

A cell cycle process by which a cell commits to entering S phase via a positive feedback mechanism between the regulation of transcription and G1 CDK activity.

Identifier: GO:0007089
Parent terms: is a positive regulation of G1/S transition of mitotic cell cycle
Aspect: biological process
Evidence codes: IBA biological aspect of ancestor

Genes annotated directly (1):
- MTBP (MDM2 binding protein): involved in, IBA
